# methionyl-tRNA aminoacylation

Organism: Caenorhabditis elegans
Source: Gene Ontology annotations
Aspect: biological process
Evidence codes: IBA biological aspect of ancestor; IEA electronic annotation

The process of coupling methionine to methionyl-tRNA, catalyzed by methionyl-tRNA synthetase. The methionyl-tRNA synthetase is a class-I synthetase. The activated amino acid is transferred to the 2'-OH group of a methionine-accetping tRNA. The 2'-O-aminoacyl-tRNA will ultimately migrate to the 3' position via transesterification.

Genes annotated directly (2):
- mars-2 (Methionine--tRNA ligase, mitochondrial): involved in, IEA; IBA
- mars-1 (Methionine--tRNA ligase, cytoplasmic;tRNA-binding domain-containing protein): involved in, IEA; IBA

Identifier: GO:0006431
Parent terms: is a tRNA aminoacylation for protein translation
